GO term: 3' overhang single-stranded DNA endonuclease activity
Species: Rattus norvegicus
Database: Gene Ontology annotations
Description: Catalysis of the hydrolysis of ester linkages within 3' overhang single-stranded deoxyribonucleic acid by creating internal breaks.
Identifier: GO:1990599
Synonyms: 3' overhang single-stranded DNA endodeoxyribonuclease activity
Parent terms: is a single-stranded DNA endonuclease activity
Aspect: molecular function
Evidence codes: IBA biological aspect of ancestor; IEA electronic annotation; ISO sequence orthology; ISS sequence or structural similarity

Genes annotated directly (7):
- Aste1 (asteroid structure-specific endonuclease 1): enables, IEA; ISO
- Xrcc4 (X-ray repair cross complementing 4): contributes to, ISO
- Snd1 (staphylococcal nuclease and tudor domain containing 1): enables, IEA; ISS; ISO
- Ercc1 (ERCC excision repair 1, endonuclease non-catalytic subunit): contributes to, ISO
- Ercc4l1 (excision repair cross-complementing rodent repair deficiency, complementation group 4-like 1): contributes to, IBA
- Ercc4 (ERCC excision repair 4, endonuclease catalytic subunit): contributes to, IBA; ISO
- Xrcc1 (X-ray repair cross complementing 1): contributes to, ISO
